GOBP_REGULATION_OF_ALPHA_BETA_T_CELL_ACTIVATION
Homo sapiens, MSigDB 2026.2.Hs, GO biological process

regulation of alpha-beta T cell activation

Exact source: GO:0046634

Members (98):
HLA-A, LGALS9C, MAPK8IP1, TARM1, TNFRSF14, RASAL3, OPA1, CBFB, CCR2, HSPH1, LGALS1, RC3H1, IL12B, CD55, MALT1, ANXA1, RHOA, STAT5A, NFKBIZ, AGER, PRKCQ, HLA-DRB3, ZC3H12A, BRD4, NKAP,
IL12RB1, XCL1, LGALS9B, PRKCZ, CD69, PRDM1, IL2, IL12RB2, IRF1, IL18, CD81, SLC4A2, IL12A, TNFSF18, KLHL25, VSIR, DAPL1, PNP, IRF4, LGALS9, CD86, NCKAP1L, EP300, SH3RF1, CRTAM,
CD160, LILRB1, HLA-DRA, LILRB4, FOXP3, RARA, CCL19, IHH, SMAD7, AP3B1, TNFSF4, JAK3, IL27, GLI3, RUNX3, ZNF683, ASCL2, SHH, EBI3, NFKBID, ZBTB16, NLRP3, LGALS3, BRD2, ARG2,
IL23A, HLA-DRB1, JUNB, TWSG1, ZBTB7B, SOCS1, SOCS5, LOXL3, IL23R, RC3H2, TGFBR2, TBX21, HLA-E, HMGB1, KCNK18, CD300A, HFE, RUNX1, CD80, CD274, BATF, GPR65, MIR21
